Organism: Homo sapiens
Source: Harmonizome dataset HMDB Metabolites of Enzymes
Set type: metabolite
Association: protein-metabolite associations by manual literature curation
Measurement: association by literature curation

Genes (34):
- APOA1 (apolipoprotein A1)
- APOA4 (apolipoprotein A4)
- APOA5 (apolipoprotein A5)
- APOB (apolipoprotein B)
- APOC3 (apolipoprotein C3)
- APOE (apolipoprotein E)
- CD36 (CD36 molecule (CD36 blood group))
- CEL (carboxyl ester lipase)
- CES1 (carboxylesterase 1)
- CETP (cholesteryl ester transfer protein)
- CPT1A (carnitine palmitoyltransferase 1A)
- CPT1B (carnitine palmitoyltransferase 1B)
- CPT2 (carnitine palmitoyltransferase 2)
- DGAT1 (diacylglycerol O-acyltransferase 1)
- DGAT2 (diacylglycerol O-acyltransferase 2)
- LIPA (lipase A, lysosomal acid type)
- LIPC (lipase C, hepatic type)
- LIPE (lipase E, hormone sensitive type)
- LIPF (lipase F, gastric type)
- LIPG (lipase G, endothelial type)
- LPL (lipoprotein lipase)
- MGLL (monoglyceride lipase)
- MOGAT1 (monoacylglycerol O-acyltransferase 1)
- MOGAT2 (monoacylglycerol O-acyltransferase 2)
- MOGAT3 (monoacylglycerol O-acyltransferase 3)
- MTTP (microsomal triglyceride transfer protein)
- P4HB (prolyl 4-hydroxylase subunit beta)
- PLB1 (phospholipase B1)
- PNLIP (pancreatic lipase)
- PNLIPRP1 (pancreatic lipase related protein 1)
- PNLIPRP2 (pancreatic lipase related protein 2 (gene/pseudogene))
- PNPLA3 (patatin like domain 3, 1-acylglycerol-3-phosphate O-acyltransferase)
- PNPLA4 (patatin like domain 4, phospholipase and triacylglycerol lipase)
- SLC27A1 (solute carrier family 27 member 1)

Set: TG(22:1(13Z)/20:3(5Z,8Z,11Z)/22:6(4Z,7Z,10Z,13Z,16Z,19Z))
Link: http://www.hmdb.ca/metabolites/HMDB51627
